Human papillomavirus 140 replication protein (gene: E1)
Homo sapiens, Enrichr library Virus-Host PPI P-HIPSTer 2020

Set type: human proteins that interact, or are predicted to interact, with a virus or viral protein
Resource: http://phipster.org/

Genes (24):
- APP (amyloid beta precursor protein)
- ATM (ATM serine/threonine kinase)
- BRCA1 (BRCA1 DNA repair associated)
- CD8A (CD8 subunit alpha)
- CTNNB1 (catenin beta 1)
- ELAVL1 (ELAV like RNA binding protein 1)
- FN1 (fibronectin 1)
- GRB2 (growth factor receptor bound protein 2)
- NPM1 (nucleophosmin 1)
- SFN (stratifin)
- SRC (SRC proto-oncogene, non-receptor tyrosine kinase)
- STAT1 (signal transducer and activator of transcription 1)
- STAT3 (signal transducer and activator of transcription 3)
- TAP2 (transporter 2, ATP binding cassette subfamily B member)
- TERF1 (telomeric repeat binding factor 1)
- TERF2 (telomeric repeat binding factor 2)
- TK1 (thymidine kinase 1)
- VCP (valosin containing protein)
- YWHAB (tyrosine 3-monooxygenase/tryptophan 5-monooxygenase activation protein beta)
- YWHAE (tyrosine 3-monooxygenase/tryptophan 5-monooxygenase activation protein epsilon)
- YWHAG (tyrosine 3-monooxygenase/tryptophan 5-monooxygenase activation protein gamma)
- YWHAH (tyrosine 3-monooxygenase/tryptophan 5-monooxygenase activation protein eta)
- YWHAQ (tyrosine 3-monooxygenase/tryptophan 5-monooxygenase activation protein theta)
- YWHAZ (tyrosine 3-monooxygenase/tryptophan 5-monooxygenase activation protein zeta)
